Organism: Homo sapiens
Source: miEAA, GO Annotations indirect mature

microRNAs (81):
hsa-miR-7158-3p, hsa-miR-6799-5p, hsa-miR-3689b-3p, hsa-miR-3689a-3p, hsa-miR-4716-3p, hsa-miR-31-5p, hsa-miR-6513-5p, hsa-miR-149-5p, hsa-miR-30c-1-3p, hsa-miR-7108-5p, hsa-miR-196a-5p, hsa-miR-221-3p, hsa-miR-6733-5p, hsa-miR-3689c, hsa-miR-450a-1-3p, hsa-miR-4723-5p, hsa-miR-4539, hsa-miR-10a-5p, hsa-miR-615-3p, hsa-miR-6870-5p, hsa-miR-6779-5p, hsa-miR-16-5p, hsa-miR-1-3p, hsa-miR-21-5p, hsa-miR-10b-5p,
hsa-miR-92b-3p, hsa-miR-4474-3p, hsa-miR-378a-3p, hsa-miR-6797-5p, hsa-miR-218-5p, hsa-miR-92a-3p, hsa-miR-5698, hsa-miR-6780a-5p, hsa-miR-3153, hsa-miR-590-5p, hsa-miR-383-3p, hsa-miR-335-5p, hsa-miR-4779, hsa-miR-1273h-5p, hsa-miR-6825-5p, hsa-miR-7111-5p, hsa-miR-7112-5p, hsa-miR-23a-3p, hsa-miR-23b-3p, hsa-miR-1288-5p, hsa-miR-6500-3p, hsa-let-7a-5p, hsa-miR-324-5p, hsa-miR-6788-5p, hsa-miR-1249-5p,
hsa-miR-6739-5p, hsa-miR-3913-5p, hsa-miR-3614-5p, hsa-miR-30c-2-3p, hsa-miR-331-3p, hsa-miR-149-3p, hsa-miR-484, hsa-miR-7977, hsa-miR-7-5p, hsa-miR-7846-3p, hsa-miR-3122, hsa-miR-6883-5p, hsa-miR-30b-3p, hsa-miR-7106-5p, hsa-miR-155-5p, hsa-miR-382-3p, hsa-miR-708-3p, hsa-miR-4528, hsa-miR-6794-5p, hsa-miR-5739, hsa-miR-5584-5p, hsa-miR-193b-3p, hsa-miR-200c-3p, hsa-miR-222-3p, hsa-miR-20a-5p,
hsa-miR-26b-5p, hsa-miR-887-5p, hsa-miR-4728-5p, hsa-miR-765, hsa-miR-6785-5p, hsa-let-7b-5p

microRNA set: glycoprotein Ib-IX-V complex (GO:1990779)
